F830208F22Rik
Mus musculus, miEAA, NPInter mature

microRNAs (12):
- mmu-miR-194-5p
- mmu-miR-193b-3p
- mmu-miR-296-5p
- mmu-miR-7a-5p
- mmu-miR-6395
- mmu-miR-193a-3p
- mmu-miR-328-3p
- mmu-miR-544-5p
- mmu-miR-1197-3p
- mmu-miR-7b-5p
- mmu-miR-339-5p
- mmu-miR-7239-3p
